SM2R.ap
Caenorhabditis elegans, WormBase anatomy annotations

post-embryonic cell of pedigree SM2R.ap

Identifier: WBbt:0007328
Parent terms: is a post-embryonic cell

Genes expressed here (1):
- dig-1 (Mesocentin): WBPaper00028377
